Therapeutic Target Database, literature-reported target

Drugs by highest clinical status
Terminated: PD-0183812 (inhibitor)
Investigative: (2'Z,3'E)-5-Chloro-5'-chloro-indirubin-3'-oxime (inhibitor); (2'Z,3'E)-5-Chloro-5'-methyl-indirubin-3'-oxime (inhibitor); (2'Z,3'E)-5-Fluoro-5'-methoxy-indirubin-3'-oxime (inhibitor); (2'Z,3'E)-5-Fluoro-5'-fluoro-indirubin-3'-oxime (inhibitor); (2'Z,3'E)-5-Fluoro-5'-chloro-indirubin-3'-oxime (inhibitor); (2'Z,3'E)-5-Chloro-5'-fluoro-indirubin-3'-oxime (inhibitor); 2-((3,5-diamino-1H-pyrazol-4-yl)diazenyl)phenol (inhibitor); 5-nitroindirubin-3'-oxime (inhibitor); (2'Z,3'E)-5-Nitro-5'-methyl-indirubin-3'-oxime (inhibitor); (2'Z,3'E)-5-Nitro-5'-chloro-indirubin-3'-oxime (inhibitor); (2'Z,3'E)-5-Fluoro-5'-hydroxy-indirubin-3'-oxime (inhibitor); (2'Z,3'E)-5-Chloro-5'-hydroxy-indirubin-3'-oxime (inhibitor); (2'Z,3'E)-5-Nitro-5'-fluoro-indirubin-3'-oxime (inhibitor); (2'Z,3'E)-5-Nitro-5'-methoxy-indirubin-3'-oxime (inhibitor); (2'Z,3'E)-5-Fluoro-5'-methyl-indirubin-3'-oxime (inhibitor); (2'Z,3'E)-5-Nitro-5'-hydroxy-indirubin-3'-oxime (inhibitor); 3-((3,5-diamino-1H-pyrazol-4-yl)diazenyl)phenol (inhibitor); aloisine A (inhibitor); 3-(indole-3-yl)-4-phenyl-1H-pyrrole-2,5-dione (inhibitor); BMS-536924 (inhibitor); 3,4-di-(4-methoxyphenyl)-1H-pyrrole-2,5-dione (inhibitor); 3,4-diphenyl-1H-pyrrole-2,5-dione (inhibitor); 3-(4-methoxyphenyl)-4-phenyl-1H-pyrrole-2,5-dione (inhibitor); 4-[(3,5-diamino-1H-pyrazol-4-yl)diazenyl]phenol (inhibitor)

Function: Essential for the control of the cell cycle at the G1/S (start) transition.
Synonyms: G1/S-specific cyclin E; Cyclin E; CCNE
Gene: CCNE1
Target: G1/S-specific cyclin-E1 (CCNE1)
